# regulation of apoptotic signaling pathway

Organism: Homo sapiens
Source: Harmonizome dataset GO Biological Process Annotations 2015
Set type: biological process

Any process that modulates the frequency, rate or extent of apoptotic signaling pathway. (Gene Ontology, GO_2001233)

Genes (363):
HDAC2, TP53, DBH, CAMK2B, MAP2K5, ZNF385A, CX3CL1, PTEN, SIAH1, WNT4, NFE2L2, PPP1CA, DYNLL2, YWHAH, NCK1, ARHGEF2, CX3CR1, FASLG, TRIAP1, G2E3, NFATC4, BMPR1B, STK3, MOAP1, INS,
TMBIM6, MFF, ING2, TMEM102, MUL1, BRCA1, NOX1, OPA1, HSPB1, PYCARD, TNFRSF10A, PIDD1, BUB1, ZC3HC1, PMAIP1, RBCK1, JAK2, PRKCD, BIK, SFRP2, GPX1, TCF7L2, MADD, TRIM32, KDM1A,
GSK3A, TP63, NACC2, CTSH, UNC5B, SLC35F6, SIAH2, MAL, DEPTOR, BCL2L10, BCLAF1, TFDP1, HIF1A, TRAF7, SMAD3, GSDME, SIGLEC1, VDAC2, SPOP, IKBKG, BDKRB2, MIF, PPP3R1, URI1, RET,
TGFB2, TRADD, CYLD, NOS3, RRM2B, CTNNA1, ARRB2, SOD1, PDCD7, CSF2, GFRAL, GDNF, IGBP1, MAPK8, NDUFA13, CRADD, PDIA3, RACK1, PAK5, YWHAG, GPER1, SEPTIN4, HYOU1, TP53INP1, CREB3,
RRN3, EYA1, ING5, MLLT11, FIS1, ZMYND11, HTRA2, SIRT1, TGFBR1, DAPK2, CD74, HTT, IL7, PHIP, ACVR1, BCL2, FBXW7, COL2A1, MAP3K7, TRAF1, GSTP1, ITGA6, BCL2L1, TAF9B, DAPK1,
BCL2A1, FGA, AR, RIPK1, FGF10, AVP, PDX1, DEDD2, DDX3X, G0S2, TRPS1, MCL1, MSX1, PSME3, PRELID1, LGALS3, STK4, BNIP3, MPV17L, CD44, FGB, EIF2AK3, ITGAV, SP100, CTSC,
TFAP4, TAF9, PSMD10, GRINA, INCA1, CASP2, LTBR, NOG, ATP5IF1, P4HB, HERPUD1, RELA, GCLC, APAF1, CFLAR, TRAP1, CDKN2D, IL1A, SKIL, PML, RAF1, PGAP2, LRRK2, STRADB, EPO,
SGMS1, NGFR, AGT, GATA1, TMBIM1, CCAR2, IGF1, IL1B, MRTFA, NANOS3, RUNX3, SNAI1, IL19, RAD9A, HIGD1A, GCLM, PINK1, SRPX, BCL2L12, IFI6, MNT, S100A8, AKT1, FAF1, FIGNL1,
CAV1, ACKR3, DAB2IP, IVNS1ABP, DNM1L, SNAI2, STX4, IFNB1, OSM, IL4, FEM1B, CXCL12, MAGED1, BCL2L11, PDILT, ZNF205, THBS1, INHBA, YAP1, DAPK3, CTNNB1, FAIM2, NKX3-1, GSK3B, TPD52L1,
NMT1, SCRT2, IER3, RNF34, PSEN1, ICAM1, PLAUR, ZSWIM2, DYNLL1, NF1, PARL, PSEN2, PIAS4, TP73, RIPK3, ST20, RPS3, NRP1, MMP9, VNN1, WFS1, NOC2L, SCG2, USP47, PRKRA,
HMOX1, PPP2R1A, MAPK8IP1, PDIA2, SFRP1, DAXX, SOD2, PEA15, YBX3, FGG, UBQLN1, HMGB2, JAK3, FYN, TNFRSF10B, BIRC6, GAS1, CIDEB, SERINC3, LMNA, PLA2G6, PARK7, YWHAE, PF4, NOL3,
COA8, FBH1, TMC8, LCK, BAK1, TNF, SRC, ITM2C, PPP3CC, E2F1, ELL3, PDCD5, TNFSF10, WWOX, GSN, MAPK7, SH3RF1, CTH, CREB3L1, BMF, SFPQ, FAM162A, SFN, PLEKHF1, YWHAB,
BCL10, MEIS3, PELI3, XBP1, CASP8, TRIM39, TRAF2, TNFAIP3, TMEM161A, BAX, DDIT3, CLU, TPT1, BID, STEAP3, BAD, HRK, GZMB, BCAP31, BCL2L2, PRKN, YWHAZ, INHBB, NHERF1, IL20RA,
PAK2, RB1CC1, TNFRSF12A, NONO, UBB, EI24, AGTR2, PLAGL2, SYVN1, HYAL2, CTTN, DAB2, NLE1, ELAPOR1, GCG, TERT, ACAA2, PPIF, BMP5, SLC25A5, FGFR1, MUC1, NME5, MAPK9, FADD,
PPP2R1B, SELENOS, RFFL, FXN, YWHAQ, BAG5, NDUFS3, FAS, PCGF2, SERPINE1, S100A9, HGF, RPS6KB1

Link: http://amigo.geneontology.org/amigo/term/GO:2001233
